# response to cholesterol

Organism: Homo sapiens
Source: Harmonizome dataset GO Biological Process Annotations 2023
Set type: biological process
Association: gene-biological process associations from curated gene annotations
Measurement: association by literature curation

Any process that results in a change in state or activity of a cell or an organism (in terms of movement, secretion, enzyme production, gene expression, etc.) as a result of a cholesterol stimulus. (Gene Ontology, GO_0070723)

Genes (19):
ABCA2, CCL3, CCR5, CES1, CYP7A1, GPLD1, GRAMD1A, GRAMD1B, GRAMD1C, LRP6, MYL1, OSBPL7, PMVK, PTCH1, SMAD2, SMO, TGFB1, TGFBR1, TGFBR2

Link: http://amigo.geneontology.org/amigo/term/GO_0070723
